GO term: alpha-1,4-N-acetylgalactosaminyltransferase activity
Species: Mus musculus
Database: Gene Ontology annotations
Description: Catalysis of the reaction: an N-acetyl-beta-D-galactosaminyl derivative + UDP-N-acetyl-alpha-D-galactosamine = an N-acetyl-alpha-D-galactosaminyl-(1->4)-N-acetyl-beta-D-galactosaminyl derivative + UDP + H+.
Identifier: GO:0035248
Synonyms: alpha-1,4-GalNAc transferase activity
Parent terms: is a acetylgalactosaminyltransferase activity
Aspect: molecular function
Evidence codes: IEA electronic annotation; IMP mutant phenotype; ISO sequence orthology

Genes annotated directly (1):
- Extl2 (exostosin-like glycosyltransferase 2): enables, IMP PMID:12562774; IEA; ISO
